Organism: Homo sapiens
Source: GTRD 20.06 (part 1 of 5)
Method: at least one ChIP-seq meta-cluster of the factor in the promoter, -1000 to +100 bp from the transcription start site

Bound genes (12483):
A2M-AS1, A4GALT, AAAS, AACS, AAGAB, AAMDC, AAMP, AAR2, AARD, AARS1, AARS2, AARSD1, AASDH, AASDHPPT, AATF, ABAT, ABCA17P, ABCA2, ABCA3, ABCA7, ABCB10, ABCB7, ABCB8, ABCB9, ABCC3,
ABCC4, ABCC5, ABCC5-AS1, ABCD1, ABCD3, ABCD4, ABCF1, ABCF2, ABCF3, ABCG1, ABCG2, ABHD10, ABHD11, ABHD12, ABHD13, ABHD15, ABHD16A, ABHD17A, ABHD18, ABHD2, ABHD6, ABHD8, ABI1, ABI2, ABITRAM,
ABL2, ABLIM1, ABLIM2, ABLIM3, ABR, ABRACL, ABRAXAS1, ABRAXAS2, ABT1, ABTB2, ABTB3, AC000403.1, AC002310.2, AC002310.4, AC002456.1, AC003102.1, AC004706.1, AC004771.3, AC004771.4, AC004803.1, AC004825.2, AC004839.2, AC004895.1, AC004908.2, AC005041.3,
AC005224.1, AC005225.2, AC005229.4, AC005256.1, AC005280.1, AC005332.1, AC005332.4, AC005342.1, AC005523.1, AC005546.1, AC005614.1, AC005696.1, AC005759.1, AC005779.2, AC005786.2, AC005912.2, AC005972.1, AC005972.3, AC006026.3, AC006058.3, AC006213.2, AC006299.1, AC006487.2, AC006504.7, AC006581.2,
AC007250.1, AC007375.3, AC007405.3, AC007656.2, AC007663.3, AC007663.4, AC007686.3, AC007834.1, AC007881.3, AC007950.2, AC008060.2, AC008406.3, AC008443.4, AC008572.1, AC008608.2, AC008622.2, AC008667.1, AC008686.1, AC008734.2, AC008750.5, AC008764.6, AC008897.2, AC008940.1, AC009126.1, AC009133.2,
AC009133.4, AC009163.7, AC009292.2, AC009403.2, AC009495.3, AC009511.2, AC009522.1, AC009560.1, AC009812.1, AC010163.2, AC010198.1, AC010223.1, AC010271.2, AC010319.3, AC010327.5, AC010336.1, AC010336.3, AC010504.1, AC010525.1, AC010654.1, AC010761.5, AC010761.6, AC010913.1, AC010997.3, AC011445.2,
AC011450.1, AC011466.1, AC011468.5, AC011474.2, AC011498.1, AC011500.3, AC011815.1, AC012306.2, AC012313.7, AC012313.9, AC012358.3, AC012366.1, AC012368.1, AC012409.4, AC012508.2, AC012615.1, AC013394.1, AC013565.3, AC013762.1, AC015726.2, AC015795.1, AC015802.4, AC015813.1, AC015849.2, AC015912.3,
AC015936.2, AC016027.1, AC016257.1, AC016405.2, AC016738.1, AC016773.1, AC017100.1, AC017104.3, AC018558.2, AC018653.1, AC018653.3, AC020659.2, AC020765.2, AC020910.5, AC020922.4, AC020978.4, AC021188.1, AC022007.1, AC022113.1, AC022146.2, AC022154.1, AC022201.2, AC022364.1, AC022509.3, AC022509.4,
AC022784.3, AC022916.1, AC022966.1, AC023347.1, AC023509.3, AC023790.2, AC024267.6, AC024575.1, AC025257.1, AC025262.1, AC025283.2, AC025287.2, AC025766.1, AC026124.2, AC026191.1, AC026458.2, AC026471.1, AC026471.4, AC026691.1, AC026726.1, AC027088.2, AC027279.2, AC027290.1, AC027307.1, AC027644.3,
AC027682.6, AC032019.2, AC034102.3, AC034102.6, AC034223.2, AC044839.3, AC044849.1, AC048341.2, AC051619.6, AC051619.7, AC051619.8, AC053503.5, AC055811.3, AC064801.1, AC064836.3, AC067750.1, AC067930.1, AC068205.2, AC068389.2, AC068418.1, AC068473.5, AC068790.4, AC068831.6, AC069148.1, AC069185.1,
AC069213.1, AC073050.1, AC073263.2, AC073314.1, AC073389.1, AC073896.4, AC073957.1, AC074032.1, AC074050.2, AC074194.1, AC078802.1, AC078846.1, AC078883.2, AC078909.1, AC078929.1, AC079305.1, AC079305.3, AC079313.2, AC079336.1, AC079790.1, AC080013.5, AC083843.2, AC083880.1, AC084018.1, AC084082.1,
AC084211.1, AC084809.1, AC087239.1, AC087289.2, AC087362.2, AC087521.3, AC087623.2, AC090115.1, AC090360.1, AC090607.5, AC090826.2, AC090844.2, AC090952.2, AC091045.1, AC091062.1, AC091133.3, AC091212.1, AC091271.1, AC091564.2, AC091965.1, AC092067.1, AC092117.1, AC092279.1, AC092295.1, AC092468.1,
AC092675.2, AC092720.1, AC092944.1, AC093010.2, AC093424.1, AC093484.4, AC093503.1, AC093512.1, AC093904.1, AC096649.1, AC097532.2, AC098614.1, AC098850.2, AC098934.4, AC099343.2, AC099811.5, AC100778.2, AC100778.3, AC100835.1, AC103591.3, AC103724.3, AC103952.1, AC104123.1, AC104187.1, AC104472.1,
AC104506.1, AC104564.2, AC104777.2, AC104985.1, AC105137.2, AC106028.2, AC106028.5, AC106782.5, AC107294.1, AC108134.3, AC110285.5, AC110285.6, AC110769.2, AC112220.2, AC112236.2, AC114271.1, AC114489.1, AC114730.1, AC114956.1, AC114956.3, AC115618.1, AC116025.2, AC116351.2, AC117394.2, AC118553.1,
AC118754.2, AC120114.2, AC121338.2, AC121757.1, AC124067.1, AC124319.1, AC125257.2, AC125494.1, AC126696.1, AC127002.2, AC127496.5, AC131212.1, AC132872.1, AC133550.3, AC133552.5, AC134043.2, AC134349.1, AC134772.1, AC135048.3, AC135050.5, AC137590.2, AC137630.3, AC138207.4, AC138393.3, AC138466.1,
AC139530.1, AC142472.1, AC144831.1, AC145124.1, AC145285.3, AC145285.6, AC147067.1, AC211476.2, AC233702.9, AC233992.3, AC239799.1, AC242426.2, AC242426.3, AC243571.2, AC243585.2, AC243830.2, AC243960.1, AC244453.2, AC245014.1, AC245014.3, AC245052.1, AC246785.3, AC253536.6, AC254629.1, ACAA1,
ACACA, ACAD10, ACAD11, ACAD8, ACADM, ACADS, ACADSB, ACADVL, ACAP3, ACAT1, ACAT2, ACBD3, ACBD4, ACBD5, ACBD7, ACCS, ACD, ACE, ACER2, ACHE, ACIN1, ACKR3, ACLY, ACO1, ACOT11,
ACOT13, ACOT2, ACOT7, ACOT8, ACOX1, ACOX2, ACOX3, ACP2, ACP6, ACSBG2, ACSF3, ACSL1, ACSL3, ACSL4, ACSM3, ACSS1, ACSS2, ACSS3, ACTB, ACTBL2, ACTG1, ACTG1P25, ACTL11P, ACTL6A, ACTL6B,
ACTMAP, ACTN1, ACTN1-DT, ACTN2, ACTN3, ACTN4, ACTR10, ACTR1A, ACTR2, ACTR3, ACTR6, ACVR1, ACVR1B, ACVR1C, ACVR2B-AS1, ACVRL1, ACY1, ACYP1, ACYP2, AD000671.3, ADAM10, ADAM11, ADAM15, ADAM17, ADAM19,
ADAM22, ADAM7-AS2, ADAM9, ADAMTS1, ADAMTS10, ADAMTS15, ADAMTS16-DT, ADAMTS19, ADAMTS3, ADAMTS5, ADAMTS6, ADAMTS9, ADAMTSL5, ADAP2, ADAR, ADARB2, ADAT2, ADAT3, ADCK1, ADCK2, ADCK5, ADCY6, ADCY6-DT, ADCYAP1R1, ADD1,
ADD2, ADD3, ADD3-AS1, ADGRA1, ADGRA2, ADGRA3, ADGRA3P1, ADGRE3, ADGRF3, ADGRG1, ADGRG6, ADGRL1, ADGRL1-AS1, ADGRL2, ADGRV1, ADHFE1, ADIPOR1, ADIPOR2, ADISSP, ADK, ADM, ADNP, ADO, ADPGK, ADPRM,
ADPRS, ADRA1A, ADRA1B, ADRM1, ADSL, ADSS2, AEBP2, AEN, AF111167.1, AF129075.2, AF129408.1, AF131216.4, AF213884.3, AFDN, AFF1, AFF4, AFF4-DT, AFG1L, AFG2A, AFG2B, AFG3L1P, AFG3L2, AFMID, AFTPH, AGA,
AGAP1, AGAP2, AGAP3, AGBL5, AGBL5-AS1, AGFG1, AGFG2, AGGF1, AGK, AGK-DT, AGO1, AGO3, AGPAT1, AGPAT4, AGPAT5, AGPS, AGPS-DT, AGTPBP1, AGTR1, AHCTF1, AHCY, AHCYL1, AHCYL2, AHDC1, AHI1,
AHI1-DT, AHNAK, AHSA1, AIDA, AIFM1, AIG1, AIMP1, AIMP2, AIRIM, AJ003147.1, AJ003147.2, AJ011931.1, AJUBA, AK2, AK3, AK4, AK6, AK9, AKAP1, AKAP1-DT, AKAP10, AKAP13, AKAP17A, AKAP19, AKAP3,
AKAP7, AKAP8, AKAP8L, AKAP9, AKIP1, AKIRIN1, AKNA, AKR1A1, AKR1B1, AKR1D1, AKR7A2, AKT1S1, AKT2, AKTIP, AL008635.1, AL020996.1, AL020997.2, AL021368.1, AL021878.2, AL022157.1, AL022313.2, AL023803.3, AL023806.1, AL023881.1, AL031432.3,
AL031665.2, AL033528.2, AL034428.1, AL035701.1, AL049597.2, AL049648.1, AL049780.2, AL049796.1, AL049874.3, AL080276.2, AL109614.1, AL109945.1, AL109976.1, AL118558.3, AL121578.3, AL121944.1, AL132857.1, AL133445.2, AL133551.1, AL135905.1, AL136172.1, AL136301.1, AL137802.2, AL137856.1, AL138762.1,
AL138767.1, AL138831.1, AL138831.2, AL139035.1, AL139099.4, AL139246.5, AL139286.2, AL139288.1, AL139384.2, AL139412.1, AL157813.1, AL157904.1, AL158151.3, AL158152.2, AL158211.3, AL160291.1, AL160313.1, AL161421.1, AL161734.1, AL161937.1, AL162171.1, AL162258.2, AL162412.1, AL162591.2, AL162713.1,
AL353622.2, AL353708.3, AL353771.1, AL353801.3, AL354892.1, AL354936.1, AL355001.2, AL355297.2, AL355472.2, AL355482.1, AL355490.2, AL356441.1, AL356488.2, AL356859.1, AL357078.1, AL357127.1, AL357140.2, AL357314.1, AL358472.4, AL358790.1, AL358933.1, AL359258.2, AL359711.2, AL359764.1, AL359878.1,
AL359915.1, AL360181.4, AL365181.3, AL365295.1, AL365436.2, AL390066.1, AL391069.3, AL392046.1, AL442128.2, AL449266.1, AL450344.3, AL450992.1, AL451042.1, AL451069.2, AL512408.1, AL512604.3, AL513211.1, AL513314.1, AL513320.1, AL590609.3, AL590705.1, AL590714.1, AL590787.1, AL591222.1, AL592071.1,
AL592166.1, AL592431.1, AL592494.2, AL596087.3, AL606491.1, AL627171.1, AL645608.2, AL645608.8, AL645939.4, AL645941.1, AL663074.1, AL672277.1, AL691403.2, AL691432.2, AL731577.2, AL732314.6, AL772337.2, ALCAM, ALDH16A1, ALDH1A2, ALDH1L1, ALDH1L1-AS2, ALDH3A2, ALDH3B1, ALDH4A1,
ALDH6A1, ALDH7A1, ALDOA, ALG1, ALG10, ALG10B, ALG11, ALG12, ALG13, ALG14, ALG1L9P, ALG2, ALG3, ALG5, ALG8, ALKBH1, ALKBH3, ALKBH3-AS1, ALKBH4, ALKBH5, ALKBH6, ALKBH7, ALKBH8, ALMS1, ALOX12B,
ALOX12P2, ALS2, ALX4, ALYREF, AMBRA1, AMD1, AMER1, AMIGO2, AMMECR1, AMMECR1L, AMN1, AMN1-AS1, AMOT, AMOTL1, AMPD2, AMPD3, AMPH, AMZ2, AMZ2P1, ANAPC1, ANAPC11, ANAPC13, ANAPC15, ANAPC16, ANAPC2,
ANAPC4, ANAPC5, ANGEL1, ANGEL2, ANGPT2, ANGPTL2, ANGPTL6, ANK1, ANK2, ANK3, ANKEF1, ANKFY1, ANKH, ANKHD1, ANKHD1-EIF4EBP3, ANKLE2, ANKMY1, ANKMY2, ANKRD10, ANKRD11, ANKRD11-AS2, ANKRD13A, ANKRD13B, ANKRD13D, ANKRD16,
ANKRD17, ANKRD17-DT, ANKRD18B, ANKRD19P, ANKRD2, ANKRD20A5P, ANKRD20A8P, ANKRD23, ANKRD24, ANKRD26, ANKRD27, ANKRD28, ANKRD33B, ANKRD34A, ANKRD35, ANKRD36, ANKRD36C, ANKRD39, ANKRD40, ANKRD42, ANKRD42-DT, ANKRD44, ANKRD46, ANKRD50, ANKRD52,
ANKRD54, ANKRD6, ANKRD63, ANKRD7, ANKS1A, ANKS1B, ANKS3, ANKS6, ANKUB1, ANKZF1, ANO10, ANO2, ANO6, ANO8, ANOS1, ANP32A, ANP32B, ANP32E, ANTKMT, ANTXR1, ANTXR2, ANXA11, ANXA2, ANXA2R, ANXA6,
ANXA9, AOAH, AOPEP, AP000350.5, AP000640.1, AP000769.2, AP000781.1, AP000894.4, AP001062.2, AP001107.5, AP001160.2, AP001267.1, AP001267.2, AP001372.1, AP001412.1, AP001437.1, AP001893.3, AP002433.1, AP002478.2, AP002892.2, AP003068.1, AP003392.4, AP003419.2, AP004609.3, AP005329.3,
AP006623.1, AP1AR, AP1B1, AP1G1, AP1M1, AP1S1, AP1S3, AP2A1, AP2A2, AP2B1, AP2M1, AP2S1, AP3B1, AP3B2, AP3D1, AP3M1, AP3M2, AP3S1, AP3S2, AP4B1, AP4E1, AP4M1, AP4S1, AP5S1, AP5Z1,
APAF1, APBA1, APBA3, APBB2, APBB3, APC, APC2, APEH, APEX1, APEX2, APH1A, APH1B, API5, APIP, APLP1, APLP2, APOBEC3C, APOBEC3D, APOBEC3F, APOBEC3G, APOBEC3H, APOL2, APOLD1, APOM, APOO,
APOOL, APP, APP-DT, APPL1, APPL2, APTR, APTX, AQP1, AQP4, AQP6, AQR, ARAF, ARAP1, ARAP3, ARB2A, ARC, ARCN1, ARF1, ARF3, ARF4, ARF5, ARF6, ARFGAP1, ARFGAP2, ARFGAP3,
ARFGEF1, ARFGEF1-DT, ARFGEF2, ARFIP1, ARFIP2, ARFRP1, ARHGAP1, ARHGAP10, ARHGAP11A, ARHGAP11B-DT, ARHGAP12, ARHGAP17, ARHGAP18, ARHGAP19, ARHGAP19-SLIT1, ARHGAP21, ARHGAP22, ARHGAP23, ARHGAP24, ARHGAP26, ARHGAP27, ARHGAP29, ARHGAP29-AS1, ARHGAP31-AS1, ARHGAP33,
ARHGAP4, ARHGAP40, ARHGAP44, ARHGAP44-AS1, ARHGAP45, ARHGAP5, ARHGDIA, ARHGEF1, ARHGEF10L, ARHGEF11, ARHGEF12, ARHGEF17, ARHGEF17-AS1, ARHGEF18, ARHGEF2, ARHGEF25, ARHGEF26, ARHGEF26-AS1, ARHGEF28, ARHGEF3, ARHGEF37, ARHGEF6, ARHGEF7, ARHGEF7-AS2, ARHGEF9,
ARID1A, ARID1B, ARID3B, ARID4A, ARID4B, ARID5A, ARID5B, ARIH1, ARIH2OS, ARK2N, ARL13B, ARL14EP, ARL16, ARL17A, ARL17B, ARL2BP, ARL3, ARL4A, ARL4D, ARL5A, ARL6IP1, ARL6IP4, ARL6IP5, ARL6IP6, ARL8A,
ARL8B, ARMC3, ARMC5, ARMC6, ARMC7, ARMC9, ARMCX5, ARMCX5-GPRASP2, ARMCX6, ARMH1, ARMH4, ARNT, ARPC1A, ARPC2, ARPC3, ARPC4, ARPC4-TTLL3, ARPC5, ARPC5L, ARPP19, ARPP21, ARRB1, ARRB2, ARRDC2, ARRDC3,
ARSB, ARSG, ARSJ, ARSK, ART5, ARV1, ARVCF, ASAH1, ASAH2B, ASAP3, ASB1, ASB6, ASB7, ASB8, ASCC1, ASCC2, ASCC3, ASF1A, ASF1B, ASH1L, ASH2L, ASL, ASNS, ASNSD1, ASPHD1,
ASPSCR1, ASRGL1, ASS1, ASTE1, ASTN2, ASXL1, ASXL2, ATAD1, ATAD2, ATAD2B, ATAD3A, ATAD3B, ATAD5, ATAT1, ATE1, ATF1, ATF2, ATF3, ATF5, ATF6, ATF6-DT, ATF6B, ATF7, ATF7-NPFF, ATF7IP,
ATF7IP2, ATG10, ATG101, ATG12, ATG13, ATG14, ATG16L1, ATG3, ATG4A, ATG4B, ATG4C, ATG5, ATG7, ATG9A, ATIC, ATL1, ATL2, ATN1, ATOH7, ATOH8, ATOSA, ATOSB, ATOX1, ATP10D, ATP11A,
ATP11B, ATP11C, ATP13A2, ATP13A3, ATP13A4, ATP1A1, ATP1A1-AS1, ATP1A3, ATP1B1, ATP1B2, ATP1B3, ATP23, ATP2A2, ATP2A3, ATP2B1, ATP2B4, ATP2C1, ATP4A, ATP5F1A, ATP5F1B, ATP5F1C, ATP5F1D, ATP5F1E, ATP5IF1, ATP5MC1,
ATP5MC2, ATP5MC3, ATP5ME, ATP5MF, ATP5MF-PTCD1, ATP5MG, ATP5MJ, ATP5MK, ATP5PB, ATP5PD, ATP5PF, ATP5PO, ATP6AP1, ATP6AP1-DT, ATP6V0A1, ATP6V0A2, ATP6V0B, ATP6V0CP3, ATP6V0E1, ATP6V0E2, ATP6V0E2-AS1, ATP6V1A, ATP6V1C1, ATP6V1C2, ATP6V1D,
ATP6V1F, ATP6V1G2, ATP6V1G2-DDX39B, ATP6V1H, ATP7B, ATP8A1, ATP8A2, ATP8B1, ATP8B1-AS1, ATP8B2, ATP8B3, ATP8B4, ATP9B, ATPAF1, ATPAF2, ATRN, ATRNL1, ATRX, ATXN10, ATXN1L, ATXN2, ATXN2-AS, ATXN2L, ATXN3, ATXN7,
ATXN7L1, ATXN7L2, ATXN7L3, ATXN7L3B, AUH, AUNIP, AUP1, AURKA, AURKAIP1, AURKB, AUTS2, AVL9, AVPI1, AXDND1, AXIN2, AXL, AZIN1, AZIN2, B2M, B3GALNT1, B3GALNT2, B3GALT6, B3GAT3, B3GLCT, B3GNT4,
B3GNT8, B4GALNT2, B4GALNT3, B4GALNT4, B4GALT1-AS1, B4GALT3, B4GALT4, B4GALT5, B4GALT6, B4GALT7, B4GAT1, B4GAT1-DT, B9D1, BABAM1, BABAM2, BACC1, BACE1, BACE2, BACH2, BAD, BAG1, BAG2, BAG3, BAG4, BAG5,
BAG6, BAHCC1, BAHD1, BAIAP2, BAIAP2-DT, BAIAP2L1, BAIAP3, BAK1, BAMBI, BANF1, BAP1, BARHL1, BARHL2, BARX1, BARX1-DT, BASP1, BASP1-AS1, BATF2, BATF3, BAX, BAZ1A, BAZ1A-AS1, BAZ1B, BAZ2A, BAZ2B,
BBC3, BBIP1, BBLN, BBS1, BBS10, BBS12, BBS2, BBS4, BBS7, BBS7-DT, BBS9, BBX, BCAN-AS2, BCAP29, BCAP31, BCAR1, BCAR3, BCAS2, BCAS4, BCAT1, BCAT2, BCCIP, BCDIN3D, BCDIN3D-AS1, BCKDHA,
BCKDHB, BCKDK, BCL10, BCL11B, BCL2L1, BCL2L11, BCL2L12, BCL2L13, BCL2L2, BCL2L2-PABPN1, BCL3, BCL6, BCL6B, BCL7A, BCL7B, BCL9, BCL9L, BCLAF1, BCOR, BCORL1, BCR, BCRP2, BCRP8, BCS1L, BDKRB2,
BDNF-AS, BDP1, BECN1, BEGAIN, BEND3, BEND4, BEND6, BEND7, BEST1, BEST3, BET1, BET1L, BEX3, BFAR, BFSP1, BHLHE23, BHLHE40, BHLHE40-AS1, BHLHE41, BICD1, BICD2, BICDL1, BICRA, BICRA-AS2, BICRAL,
BID, BIN1, BIN3, BIRC5, BIRC6, BIVM, BKGD, BLCAP, BLMH, BLOC1S1, BLOC1S2, BLOC1S3, BLOC1S4, BLOC1S5, BLOC1S5-TXNDC5, BLOC1S6, BLTP2, BLTP3A, BLVRA, BLVRB, BLZF1, BMAL2, BMF, BMI1, BMP1,
BMP4, BMP6, BMP7, BMP8A, BMPER, BMPR1A, BMPR1B, BMPR2, BMS1, BMS1P4, BMS1P4-AGAP5, BNC2, BNIP1, BNIP2, BNIP3, BNIP3L, BOC, BOD1, BOD1L1, BOLA1, BOLA3, BOLA3-DT, BORCS5, BORCS7, BORCS8,
BPGM, BPHL, BPNT1, BPTF, BRAF, BRAP, BRAT1, BRCA1, BRCC3, BRD10, BRD2, BRD3OS, BRD4, BRD8, BRD9, BRF1, BRF2, BRI3, BRI3BP, BRINP2, BRIP1, BRIX1, BRK1, BRME1, BRMS1,
BRMS1L, BROX, BRPF1, BRPF3, BRWD1, BRWD3, BSG, BTAF1, BTBD1, BTBD10, BTBD19, BTBD3, BTBD7, BTC, BTD, BTF3, BTF3L4, BTG1, BTG2, BTG2-DT, BTK, BTN2A1, BTNL12P, BTRC, BUB1,
BUB1B, BUB3, BUD13, BUD13-DT, BUD23, BUD31, BX284668.6, BX323046.1, BYSL, BZW1, BZW1-AS1, BZW2, C10orf53, C10orf88, C10orf88B, C10orf95-AS1, C11orf24, C11orf58, C11orf65, C11orf68, C11orf96, C12orf42, C12orf43, C12orf57, C12orf76,
C14orf119, C14orf39, C14orf93, C15orf40, C16orf86, C17orf58, C17orf67, C17orf75, C18orf32, C18orf54, C19orf12, C19orf25, C19orf38, C19orf44, C19orf47, C19orf48P, C19orf53, C19orf81, C19orf84, C1D, C1GALT1, C1GALT1C1, C1GALT1C1L, C1orf116, C1orf122,
C1orf159, C1orf167, C1orf174, C1orf198, C1orf21, C1orf216, C1orf220, C1orf35, C1orf50, C1orf53, C1orf56, C1orf74, C1QBP, C1QL1, C1QL2, C1QL3, C1QL4, C1QTNF1, C1QTNF2, C1QTNF6, C2, C20orf96, C22orf23, C22orf39, C22orf46P,
C2CD2L, C2CD5, C2orf42, C2orf76, C3orf38, C3orf80, C4orf33, C4orf36, C5AR1, C5orf15, C5orf22, C5orf24, C5orf34, C5orf47, C6orf118, C6orf136, C6orf47, C6orf52, C6orf62, C6orf89, C7orf25, C8G, C8orf33, C8orf34, C8orf34-AS1,
C8orf44, C8orf48, C8orf76, C8orf82, C8orf88, C9, C9orf163, C9orf43, C9orf72, C9orf78, CA11, CA13, CA2, CA5B, CA5BP1, CA7, CAB39, CABCOCO1, CABIN1, CABLES1, CABLES2, CABYR, CACFD1, CACHD1, CACNA1A,
CACNA1B-AS2, CACNA1G, CACNA2D1, CACNA2D2, CACNB1, CACNB2, CACNB3, CACNB4, CACNG8, CACTIN, CACUL1, CACYBP, CAD, CADPS2, CALCOCO1, CALD1, CALM1, CALM2, CALM3, CALR3, CALU, CAMK1, CAMK1D, CAMK1G, CAMK2B,
CAMK2D, CAMK2G, CAMK4, CAMKK1, CAMKK2, CAMKMT, CAMKV, CAMLG, CAMSAP1, CAMSAP2, CAMSAP3, CAMTA1, CAMTA2, CAND1, CAND2, CAP1, CAP1P2, CAP2, CAPG, CAPN1, CAPN1-AS1, CAPN10, CAPN10-DT, CAPN12, CAPN15,
CAPN7, CAPNS1, CAPRIN1, CAPRIN2, CAPS2, CAPSL, CAPSL-DT, CAPZA1, CAPZA2, CAPZB, CARD10, CARD19, CARD8, CARMIL1, CARMIL2, CARNMT1, CARNS1, CARS2, CASC11, CASC2, CASC3, CASD1, CASK, CASKIN2, CASP3,
CASP7, CASP8, CASP9, CAST, CASTOR1, CASTOR2, CASTOR3P, CASZ1, CAT, CATSPERD, CATSPERE, CATSPERG, CAV2, CAV2-DT, CBFA2T2, CBFB, CBLB, CBLL1, CBLL1-AS1, CBLN1, CBLN3, CBR1, CBR3, CBR3-AS1, CBR4,
CBX1, CBX2, CBX3, CBX3P2, CBX4, CBX5, CBX6, CBX7, CBX8, CBY1, CC2D1A, CC2D1B, CC2D2B, CCAR1, CCAR2, CCBE1, CCDC102B, CCDC106, CCDC107, CCDC112, CCDC117, CCDC12, CCDC120, CCDC121, CCDC122,
CCDC124, CCDC125, CCDC126, CCDC127, CCDC134, CCDC136, CCDC137, CCDC138, CCDC14, CCDC142, CCDC146, CCDC15, CCDC150, CCDC157, CCDC159, CCDC163, CCDC167, CCDC169, CCDC169-SOHLH2, CCDC171, CCDC174, CCDC177, CCDC18, CCDC181, CCDC184,
CCDC186, CCDC191, CCDC192, CCDC194, CCDC22, CCDC24, CCDC25, CCDC28B, CCDC3, CCDC30, CCDC32, CCDC33, CCDC34, CCDC40, CCDC42, CCDC43, CCDC47, CCDC51, CCDC57, CCDC59, CCDC61, CCDC62, CCDC66, CCDC69, CCDC7,
CCDC71L, CCDC77, CCDC8, CCDC82, CCDC85A, CCDC85C, CCDC86, CCDC87, CCDC88A, CCDC88B, CCDC88C, CCDC88C-DT, CCDC9, CCDC90B, CCDC91, CCDC92, CCDC93, CCDC97, CCHCR1, CCL2, CCL27, CCL4, CCN1, CCN2, CCN3,
CCNA2, CCNB1, CCNB1IP1, CCNB3, CCNC, CCND2, CCND3, CCNE1, CCNF, CCNG2, CCNH, CCNI, CCNI2, CCNJ, CCNJL, CCNK, CCNL1, CCNL2, CCNO, CCNO-DT, CCNQ, CCNT1, CCNT2, CCNY, CCNYL1,
CCP110, CCPG1, CCR10, CCS, CCSAP, CCT2, CCT3, CCT4, CCT5, CCT6A, CCT6B, CCT6P3, CCT7, CCT8, CCZ1, CCZ1B, CCZ1P1, CD101-AS1, CD151, CD163L1, CD164, CD177, CD24, CD274, CD276,
CD2AP, CD2BP2, CD300LG, CD320, CD34, CD37, CD46, CD55, CD58, CD59, CD63, CD68, CD72, CD79A, CD81, CD8A, CD9, CD99, CD99L2, CDADC1, CDAN1, CDC123, CDC14A, CDC16, CDC20,
CDC20-DT, CDC25A, CDC25C, CDC27, CDC34, CDC37, CDC37L1, CDC37L1-DT, CDC40, CDC42, CDC42BPA, CDC42EP1, CDC42EP3, CDC42EP4, CDC42EP5, CDC42SE1, CDC42SE2, CDC45, CDC50A, CDC5L, CDC6, CDC73, CDCA2, CDCA3, CDCA4,
CDCA5, CDCA7, CDCA7L, CDCA8, CDH16, CDH23, CDH24, CDH3, CDHR2, CDHR3, CDIP1, CDIPT, CDIPTOSP, CDK1, CDK10, CDK11A, CDK12, CDK13, CDK14, CDK15, CDK18, CDK19, CDK2, CDK2AP1, CDK2AP2,
CDK4, CDK5, CDK5RAP1, CDK5RAP2, CDK5RAP3, CDK6, CDK6-AS1, CDK7, CDK8, CDK9, CDKAL1, CDKL2, CDKL3, CDKN1B, CDKN2AIP, CDKN2B-AS1, CDKN2C, CDKN2D, CDKN3, CDO1, CDON, CDPF1, CDR2, CDR2-DT, CDR2L,
CDS2, CDT1, CDV3, CDYL, CDYL-AS1, CDYL2, CEACAM21, CEBPA, CEBPD, CEBPZ, CECR2, CELA1, CELF2, CELF3, CELF4, CELF6, CELSR1, CELSR2, CELSR3, CEMIP, CEMIP2, CEMP1, CENATAC, CEND1, CENPBD1P,
CENPC, CENPI, CENPL, CENPM, CENPO, CENPP, CENPQ, CENPS, CENPS-CORT, CENPT, CENPU, CENPW, CENPX, CEP104, CEP120, CEP126, CEP128, CEP131, CEP135, CEP15, CEP152, CEP162, CEP192, CEP20, CEP250,
CEP290, CEP295, CEP41, CEP43, CEP44, CEP55, CEP57, CEP63, CEP68, CEP70, CEP76, CEP78, CEP83, CEP83-DT, CEP85, CEP85L, CEP89, CEP95, CEP97, CEPT1, CERCAM, CERKL, CEROX1, CERS5, CERS6,
CERT1, CES2, CES3, CETN2, CETN3, CETN3-AS1, CFAP144, CFAP161, CFAP184, CFAP20, CFAP206, CFAP20DC, CFAP210, CFAP276, CFAP298, CFAP298-TCP10L, CFAP299, CFAP300, CFAP410, CFAP418, CFAP418-AS1, CFAP52, CFAP53, CFAP61, CFAP69,
CFAP70, CFAP73, CFAP90, CFAP99, CFDP1, CFL1, CFL2, CGB7, CGGBP1, CGN, CGNL1, CHAC1, CHAC2, CHAF1A, CHAF1B, CHAMP1, CHCHD1, CHCHD2, CHCHD4, CHCHD5, CHCHD6, CHCHD7, CHCT1, CHD1, CHD2,
CHD3, CHD4, CHD5, CHD6, CHD7, CHD8, CHD9, CHD9NB, CHDH, CHEK2, CHERP, CHFR, CHGB, CHIC1, CHILL1, CHIT1, CHKA, CHKB, CHKB-CPT1B, CHKB-DT, CHLSN, CHM, CHML, CHMP1B, CHMP3,
CHMP4B, CHMP5, CHMP7, CHN1, CHN2, CHORDC1, CHP1, CHPF, CHPF2, CHRAC1, CHRD, CHRM3, CHRNA1, CHRNA7, CHRNB4, CHROMR, CHST10, CHST11, CHST15, CHST7, CHSY3, CHTF18, CHTF8, CHTOP, CHUK,
CHURC1, CHURC1-FNTB, CIAO1, CIAO2A, CIAO2B, CIAO3, CIAPIN1, CIART, CIB1, CIB2, CIBAR1, CIBAR1-DT, CIDEC, CILK1, CILP2, CIMIP5, CINP, CIP2A, CIPC, CIRBP, CIRSR, CISD2, CISD3, CISH, CIT,
CITED1, CITED2, CIZ1, CKAP2, CKAP2-DT, CKAP2L, CKAP5, CKB, CKMT2-AS1, CKS1B, CKS2, CLASP1, CLASP2, CLASRP, CLBA1, CLCC1, CLCN2, CLCN3, CLCN5, CLCN6, CLCN7, CLCNKA, CLDN12, CLDN14-AS1, CLDN16,
CLDN23, CLDN7, CLDND1, CLEC16A, CLHC1, CLIC1, CLIC4, CLINT1, CLIP1, CLIP4, CLK1, CLK2, CLK3, CLK4, CLMP, CLN3, CLN5, CLN6, CLN8, CLN8-AS1, CLNS1A, CLOCK, CLPB, CLPP, CLPTM1,
CLPTM1L, CLPX, CLSTN1, CLSTN2, CLSTN3, CLTA, CLTC, CLTCL1, CLUH, CLUHP3, CLUL1, CLVS2, CLYBL, CMAS, CMC1, CMC4, CMIP, CMPK1, CMTM3, CMTR1, CMTR2, CNBD2, CNBP, CNDP2, CNEP1R1,
CNGA1, CNGA4, CNIH1, CNIH3, CNIH3-AS2, CNIH4, CNKSR2, CNKSR3, CNN2, CNN3, CNNM3, CNNM4, CNOT1, CNOT10, CNOT11, CNOT12, CNOT2, CNOT3, CNOT4, CNOT6, CNOT7, CNOT8, CNOT9, CNP, CNPPD1,
CNPY4, CNR1, CNRIP1, CNST, CNTD1, CNTN1, CNTNAP1, CNTNAP2, CNTNAP3, CNTRL, CNTROB, COA1, COA3, COA4, COA7, COA8, COASY, COBL, COBLL1, COCH, COG1, COG2, COG3, COG4, COG5,
COG6, COG7, COG8, COIL, COL12A1, COL13A1, COL14A1, COL19A1, COL1A1, COL25A1, COL25A1-DT, COL2A1, COL4A3, COL4A4, COL4A5, COL4A6, COL5A1, COL6A1, COL6A4P1, COL9A2, COL9A3, COLGALT1, COMMD1, COMMD10, COMMD2,
COMMD3, COMMD3-BMI1, COMMD4, COMMD5, COMMD6, COMMD7, COMMD8, COMMD9, COMT, COMTD1, COPA, COPB1, COPB2, COPB2-DT, COPG1, COPG2, COPS2, COPS4, COPS5, COPS6, COPS7A, COPS7B, COPS8, COPS8-DT, COPS9,
COPZ1, COQ10A, COQ10B, COQ2, COQ3, COQ4, COQ5, COQ6, COQ7, COQ7-DT, COQ8A, COQ8B, COQ9, CORO1B, CORO1C, CORO6, CORO7, CORO7-PAM16, COSMOC, COTL1, COX10, COX10-DT, COX11, COX14, COX15,
COX16, COX17, COX19, COX20, COX4I1, COX5A, COX5B, COX6A1, COX6B1, COX6C, COX7A2, COX7A2L, CP, CPAMD8, CPAP, CPB2-AS1, CPD, CPE, CPEB1, CPEB1-AS1, CPEB2, CPEB2-DT, CPEB3, CPEB4, CPLANE1,
CPLANE2, CPLX2, CPM, CPNE1, CPNE3, CPNE5, CPNE8, CPPED1, CPQ, CPSF1, CPSF2, CPSF3, CPSF4, CPSF6, CPT2, CPVL, CRABP2, CRADD, CRAMP1, CRAT, CRBN, CREB3, CREB3L2, CREB5, CREBRF,
CREBZF, CRELD1, CRELD2, CREM, CRHR1, CRIM1, CRIM1-DT, CRIPT, CRISPLD1, CRK, CRKL, CRLS1, CRMP1, CRNKL1, CROCC, CROCCP2, CROCCP3, CROT, CRTAC1, CRTAP, CRTC1, CRTC2, CRTC3, CRY1, CRYAB,
CRYBB2P1, CRYBG1, CRYBG2, CRYBG3, CRYGEP, CRYZ, CRYZL1, CS, CSAD, CSDC2, CSE1L, CSE1L-DT, CSF3R, CSGALNACT1, CSGALNACT2-DT, CSK, CSNK1A1, CSNK1D, CSNK1E, CSNK1G1, CSNK1G2, CSNK1G3, CSNK2A1, CSNK2A2, CSNK2B,
CSPG4, CSPP1, CSRNP2, CSRNP3, CSRP1, CSRP2, CSTB, CSTF1, CSTF3, CSTF3-DT, CSTPP1, CT62, CT66, CT75, CTB-30L5.1, CTBP1-DT, CTBP2, CTBS, CTC1, CTCF, CTDP1, CTDSP2, CTDSPL2, CTH, CTIF,
CTNNA1, CTNNA1-AS1, CTNNB1, CTNNBIP1, CTNNBL1, CTNND1, CTNND2, CTNS, CTPS2, CTR9, CTSA, CTSB, CTSC, CTSH, CTSO, CTTNBP2, CTTNBP2NL, CTU1, CTU2, CUEDC1, CUEDC2, CUL1, CUL3, CUL4A, CUL4B,
CUL7, CUTA, CUTC, CUX1, CUX2, CWC15, CWC22, CWC25, CWC27, CWF19L2, CX3CL1, CXCL6, CXCR4, CXorf58, CXXC1, CXXC4, CXXC4-AS1, CXXC5, CYB561A3, CYB561D1, CYB561D2, CYB5A, CYB5B, CYB5D1, CYB5D2

Factor: ZSCAN22 (zinc finger and SCAN domain containing 22)
